Organism: Homo sapiens
Source: Human Phenotype Ontology gene annotations

Genes with this phenotype in their diseases (5):
- NADK2 (NAD kinase 2, mitochondrial): progressive encephalopathy with leukodystrophy due to DECR deficiency (OMIM:616034, 2/2)
- SLC7A9 (solute carrier family 7 member 9): cystinuria (OMIM:220100)
- AASS (aminoadipate-semialdehyde synthase): Hyperlysinemia (ORPHA:2203, frequent); hyperlysinemia (OMIM:238700, 3/3); Saccharopinuria (ORPHA:3124, frequent)
- SLC3A1 (solute carrier family 3 member 1): cystinuria (OMIM:220100)
- SLC7A7 (solute carrier family 7 member 7): lysinuric protein intolerance (OMIM:222700, 10/10); Lysinuric protein intolerance (ORPHA:470, frequent)

Phenotype: Hyperlysinuria
An increased concentration of lysine in the urine.
Identifier: HP:0003297
Synonyms: High urine lysine levels; Lysinuria
Parent terms: is a Increased aspartate family amino acid level in urine
